Organism: Mus musculus
Source: miEAA, miRPathDB GO Biological process mature

microRNAs (1):
mmu-miR-1949

microRNA set: axonogenesis
